Organism: Homo sapiens
Source: Harmonizome dataset InterPro Predicted Protein Domain Annotations
Set type: protein domain
Association: protein-protein domain associations by sequence similarity to domain signatures
Measurement: association by computational motif search

Genes (20):
TUBB6, TUBA1C, TUBA4A, TUBE1, TUBB2A, TUBA1B, TUBAL3, EHHADH, TUBA1A, TUBB4B, TUBG1, TUBB, TUBB8, TUBA3D, TUBB1, TUBA3E, TUBB2B, TUBG2, TUBB3, TUBB4A

Gene set: Tubulin/FtsZ, 2-layer sandwich domain
Link: https://www.ebi.ac.uk/interpro/entry/IPR018316
